# Nonseminomatous germ cell tumor

Organism: Homo sapiens
Source: Harmonizome dataset CTD Gene-Disease Associations
Set type: disease
Association: gene-disease associations by manual literature curation
Measurement: association by literature curation

Genes (16):
- BIRC2 (baculoviral IAP repeat containing 2)
- CD274 (CD274 molecule)
- TFAP2A (transcription factor AP-2 alpha)
- RBM17 (RNA binding motif protein 17)
- BRCA1 (BRCA1 DNA repair associated)
- ERBB2 (erb-b2 receptor tyrosine kinase 2)
- MYC (MYC proto-oncogene, bHLH transcription factor)
- MGMT (O-6-methylguanine-DNA methyltransferase)
- TYMS (thymidylate synthetase)
- BSCL2 (BSCL2 lipid droplet biogenesis associated, seipin)
- TOP2A (DNA topoisomerase II alpha)
- FANCG (FA complementation group G)
- FASLG (Fas ligand)
- JUN (Jun proto-oncogene, AP-1 transcription factor subunit)
- SOD2 (superoxide dismutase 2)
- PARP1 (poly(ADP-ribose) polymerase 1)

Link: http://ctdbase.org/detail.go?type=disease&acc=MESH:C537844
